# LIFIRAFENIB

Organism: Homo sapiens
Source: DGIdb

Targets (4):
- NRAS (NRAS proto-oncogene, GTPase): JAX-CKB
- BRAF (B-Raf proto-oncogene, serine/threonine kinase): inhibitor; ChEMBL, GuideToPharmacology, JAX-CKB, TTD
- EGFR (epidermal growth factor receptor): inhibitor; GuideToPharmacology
- ARAF (A-Raf proto-oncogene, serine/threonine kinase): inhibitor; GuideToPharmacology
